Organism: Pseudomonas aeruginosa PAO1
Source: Gene Ontology annotations
Aspect: molecular function
Evidence codes: IDA direct assay

Genes annotated directly (1):
- PA5291 (choline transporter): enables, IDA PMID:18156257

GO term: glycine betaine:proton symporter activity
Enables the transfer of a solute or solutes from one side of a membrane to the other according to the reaction: glycine betaine(out) + H+(out) = glycine betaine(in) + H+(in).
Identifier: GO:0015653
Synonyms: glycine betaine:hydrogen symporter activity
Parent terms: is a amino-acid betaine transmembrane transporter activity; is a quaternary ammonium group:proton symporter activity
